Organism: Homo sapiens
Source: miEAA, NPInter precursor

microRNAs (2):
hsa-mir-222, hsa-mir-26a-1

microRNA set: ATP7B
